# glutamatergic neuron

Organism: Drosophila melanogaster
Source: Alliance of Genome Resources curated wild-type expression

Any neuron (FBbt:00005106) that is capable of some glutamate secretion, neurotransmission (GO:0061535).

Genes expressed here (7):
- Cip4 (Cdc42-interacting protein 4): (third instar larval stage, immunohistochemistry) PMID:20554864
- dlg1 (discs large 1): (third instar larval stage, immunohistochemistry) PMID:18171947
- dsx (doublesex): (adult stage, in situ reporter) PMID:27855059
- JhI-21 (Juvenile hormone Inducible-21): (third instar larval stage, in situ reporter) PMID:26805723; (third instar larval stage, immunohistochemistry) PMID:26805723
- Lrp4 (LDL receptor related protein 4): (adult stage, in situ reporter) PMID:28606304
- speck (speck): (adult stage, immunohistochemistry) PMID:32955431
- VGlut (Vesicular glutamate transporter): (pharate adult stage P9, in situ reporter) PMID:30714901; (pharate adult stage P12(ii), in situ reporter) PMID:30714901; 31 more

Further genes annotated to more specific terms (77):
5-HT1A, Abd-B, ap, AstA, AstC, bsh, cas, CCHa1, CCHa1-R, CG11155, CG17646, CG2162, CG44774, ChAT, Clk, clumsy, CNMa, cry, dac, Dh31-R, Dh44-R1, DIP-alpha, DIP-beta, DIP-delta, DIP-eta,
DIP-gamma, Dll, dmrt99B, elav, exex, ey, fd59A, fkh, FMRFa, fru, futsch, gcm, Gfrl, gl, GlcAT-P, GluRIA, Grik, HLH3B, Ih, Ilp7, KaiR1D, kn, l(1)sc, lov, mbl,
nAChRalpha5, Nplp1, nub, ort, Pdf, Pdfr, pdm2, Pdp1, per, ppk23, ppk25, sd, sim, SNF4Agamma, sNPF-R, SoxN, Tbh, Tdc2, tim, Tlk, tup, vg, Vmat, Vsx1, vvl,
zfh1, zld

Identifier: FBbt:00100291
Parent terms: is a neuron
Child terms with annotated genes: adult glutamatergic neuron (49); larval glutamatergic neuron (33)
